Organism: Homo sapiens
Source: Gene Ontology annotations
Aspect: biological process
Evidence codes: IEA electronic annotation; ISS sequence or structural similarity

Genes annotated directly (2):
- SIX1 (SIX homeobox 1): involved in, ISS; IEA
- SIX4 (SIX homeobox 4): involved in, ISS; IEA

GO term: regulation of branch elongation involved in ureteric bud branching
Any process that modulates the frequency, rate or extent of branch elongation involved in ureteric bud branching, the growth of a branch of the ureteric bud along its axis.
Identifier: GO:0072095
Parent terms: is a regulation of developmental growth
Regulates: regulates branch elongation involved in ureteric bud branching
